Organism: Homo sapiens
Source: Harmonizome dataset DisGeNET Gene-Disease Associations
Set type: disease
Association: gene-disease associations curated from genetic association studies
Measurement: genetic association by data aggregation from genome-wide association and other genetic association studies

Genes (88):
IFT88 ARL13B YAP1 AQP2 ILK ERBB4 GPSM1 EDNRB BBS10 STAT1 SCLT1 PRKD1 JAK2 BBS2 KIF3A ANKS3 IFT122 INPP5E CC2D2A TMEM67 TTC21B XPNPEP3 SDCCAG8 NPHP3 ADCY6
ZMYND10 TULP3 DNAAF1 GLS BICC1 RNASEH2C AVPR2 TSC2 NEK8 IL6 AHI1 TFAP2A HNF1B INVS TMEM207 CFB PLK4 CEP290 TNF EPHB4 IFT140 INS OFD1 LAMA5 STAT3
AGT PAX2 HNF4A PKD2 DNM2 CUX1 POC1B TNS1 PDE4A ANKS6 IFT25 GLIS2 VHL SLIT2 EDN1 FJX1 STX11 IFT80 CTNNB1 ROBO1 CYS1 USP8 FAT4 ARF4 GLIS3
CPQ SLC41A1 PRDM9 HOXB3 MTOR HSP90AA1 RUNX1 PKD1 EGF ROBO2 HIF1A POMT2 PDE1A

Gene set: Cystic Kidney
Link: https://www.disgenet.org/browser/0/1/0/C0022679
